Organism: Homo sapiens
Source: Alliance of Genome Resources disease annotations
Evidence codes: IAGP association of genotype and phenotype; IEA electronic annotation; IEP expression pattern

Associated genes (5):
- COL4A3 (collagen type IV alpha 3 chain): implicated, IAGP PMID:7987301 | implicated via orthology, IEA based on col4a3 (Dre)
- COL4A4 (collagen type IV alpha 4 chain): implicated via orthology, IEA based on col4a4 (Dre)
- COL4A5 (collagen type IV alpha 5 chain): implicated, IAGP PMID:2349482
- HLA-DRB1 (major histocompatibility complex, class II, DR beta 1): implicated, IAGP PMID:15182324
- MMP3 (matrix metallopeptidase 3): marker, IEP PMID:16509766

Further genes annotated to more specific terms (2):
- MPV17 (mitochondrial inner membrane protein MPV17)
- MYH9 (myosin heavy chain 9)

Disease: Alport syndrome
A syndrome disease that is characterized by glomerulonephritis, end-stage kidney disease, and hearing loss.
Identifier: DOID:10983
Synonyms: Alport's syndrome; congenital hereditary hematuria; DISEASE OF GLOMERULAR BASEMENT MEMBRANE; familial nephritis; hematuria nephropathy deafness syndrome; hematuric hereditary nephritis
Parent terms: is a monogenic disease; is a nephritis; is a syndrome; is a collagen disease; is a Urogenital Abnormalities
Child terms with annotated genes: Alport syndrome 3B (1); Alport syndrome 3A (2); Alport syndrome 2 (3); X-linked Alport syndrome (1)
